microRNA set: hepatocyte growth factor receptor signaling pathway
Species: Homo sapiens
Database: miEAA, miRPathDB GO Biological process mature

microRNAs (4):
- hsa-miR-206
- hsa-miR-199a-3p
- hsa-miR-210-3p
- hsa-miR-101-3p
